Gene list: endosome organization
Species: Homo sapiens
Database: Harmonizome dataset GO Biological Process Annotations 2015
Description: A process that is carried out at the cellular level which results in the assembly, arrangement of constituent parts, or disassembly of endosomes. (Gene Ontology, GO_0007032)
Link: http://amigo.geneontology.org/amigo/term/GO:0007032
Set type: biological process

Genes (30):
- AKTIP (AKT interacting protein)
- ALS2 (alsin Rho guanine nucleotide exchange factor ALS2)
- ALS2CL (ALS2 C-terminal like)
- ARFGEF2 (ARF guanine nucleotide exchange factor 2)
- CHMP2B (charged multivesicular body protein 2B)
- DNAJC13 (DnaJ heat shock protein family (Hsp40) member C13)
- DNM1 (dynamin 1)
- EXOC8 (exocyst complex component 8)
- FHIP1B (FHF complex subunit HOOK interacting protein 1B)
- HOOK1 (hook microtubule tethering protein 1)
- HOOK2 (hook microtubule tethering protein 2)
- HOOK3 (hook microtubule tethering protein 3)
- LAMTOR1 (late endosomal/lysosomal adaptor, MAPK and MTOR activator 1)
- PHETA1 (PH domain containing endocytic trafficking adaptor 1)
- PHETA2 (PH domain containing endocytic trafficking adaptor 2)
- PIK3C3 (phosphatidylinositol 3-kinase catalytic subunit type 3)
- PLEKHF1 (pleckstrin homology and FYVE domain containing 1)
- RAB11A (RAB11A, member RAS oncogene family)
- RAB22A (RAB22A, member RAS oncogene family)
- RAB27A (RAB27A, member RAS oncogene family)
- RAB5B (RAB5B, member RAS oncogene family)
- RCC2 (regulator of chromosome condensation 2)
- SNX10 (sorting nexin 10)
- SNX33 (sorting nexin 33)
- STX6 (syntaxin 6)
- TMEM127 (transmembrane protein 127)
- USP8 (ubiquitin specific peptidase 8)
- VPS18 (VPS18 core subunit of CORVET and HOPS complexes)
- VPS4B (vacuolar protein sorting 4 homolog B)
- WASHC4 (WASH complex subunit 4)
